GO term: oligopeptide export from mitochondrion
Species: Danio rerio
Database: Gene Ontology annotations
Description: The process in which an oligopeptide is transported out of the mitochondrial matrix. Oligopeptides are molecules that contain a small number (2 to 20) of amino-acid residues connected by peptide linkages.
Identifier: GO:0090374
Parent terms: is a oligopeptide transmembrane transport
Aspect: biological process
Evidence codes: IBA biological aspect of ancestor

Genes annotated directly (1):
- abcb10 (ATP binding cassette subfamily B member 10): involved in, IBA
